Organism: Homo sapiens
Source: Enrichr library Azimuth 2023
Set type: marker genes of a cell type
Resource: https://azimuth.hubmapconsortium.org/

Genes (9):
- MYL3 (myosin light chain 3)
- PLN (phospholamban)
- HAND1 (heart and neural crest derivatives expressed 1)
- TNNT2 (troponin T2, cardiac type)
- IL5RA (interleukin 5 receptor subunit alpha)
- MS4A3 (membrane spanning 4-domains A3)
- MYL7 (myosin light chain 7)
- HSPB7 (heat shock protein family B (small) member 7)
- MYH7 (myosin heavy chain 7)

Gene set: Fetal Development-L1-CLC IL5RA Positive Cells
